Organism: Homo sapiens
Source: Enrichr library BioPlex 2017
Set type: proteins that physically interact with the named protein or belong to its complex
Resource: http://bioplex.hms.harvard.edu/

Genes (13):
- APAF1 (apoptotic peptidase activating factor 1)
- CUL4A (cullin 4A)
- CUL4B (cullin 4B)
- DDB2 (damage specific DNA binding protein 2)
- DISC1 (DISC1 scaffold protein)
- EML5 (EMAP like 5)
- FOXF2 (forkhead box F2)
- MKS1 (MKS transition zone complex subunit 1)
- PPOX (protoporphyrinogen oxidase)
- RBP4 (retinol binding protein 4)
- RICTOR (RPTOR independent companion of MTOR complex 2)
- TJP1 (tight junction protein 1)
- UBB (ubiquitin B)

Set: CRYBA4
